# cardiovascular system disease

Organism: Caenorhabditis elegans
Source: Alliance of Genome Resources disease annotations
Further genes annotated only to more specific terms: 1575
Evidence codes: IEA electronic annotation; ISO sequence orthology

A disease of anatomical entity which occurs in the blood, heart, blood vessels or the lymphatic system that passes nutrients (such as amino acids and electrolytes), gases, hormones, blood cells or lymph to and from cells in the body to help fight diseases and help stabilize body temperature and pH to maintain homeostasis.

Associated genes (41):
- acbp-1 (Acyl-CoA-binding protein homolog 1): implicated via orthology, IEA based on ACB1 (Sce)
- acdh-8 (medium-chain acyl-CoA dehydrogenase): implicated, ISO PMID:38553458
- aha-1 (Aryl hydrocarbon receptor nuclear translocator homolog): implicated, ISO PMID:38553458
- C27A7.3 (Ectonucleotide pyrophosphatase/phosphodiesterase C27A7.1;Ectonucleotide pyrophosphatase/phosphodiesterase C27A7.3): implicated via orthology, IEA based on ENPP1 (Hsa)
- crh-1 (CREB homolog crh-1): implicated, ISO PMID:38553458
- cyb-1 (G2/mitotic-specific cyclin-B1): implicated, ISO PMID:38553458
- cyb-2.1 (G2/mitotic-specific cyclin-B): implicated, ISO PMID:38553458
- cyb-2.2 (Cyclin N-terminal domain-containing protein): implicated, ISO PMID:38553458
- eef-1G (putative elongation factor 1-gamma): implicated, ISO PMID:38553458
- enpl-1 (Endoplasmin homolog): implicated, ISO PMID:38553458
- enpp-1 (Ectonucleotide pyrophosphatase/phosphodiesterase C27A7.1;NUC domain-containing protein): implicated via orthology, IEA based on ENPP1 (Hsa)
- F15E6.6 (Xanthine dehydrogenase): implicated via orthology, IEA based on XDH (Hsa)
- gad-3 (putative aldehyde oxidase gad-3): implicated via orthology, IEA based on XDH (Hsa)
- glp-1 (glp-1/Notch intracellular domain): marker via orthology, IEA based on NOTCH1 (Hsa)
- gpb-1 (Guanine nucleotide-binding protein subunit beta-1;WD_REPEATS_REGION domain-containing protein): implicated, ISO PMID:38553458
- gpx-3 (Glutathione peroxidase 3): implicated via orthology, IEA based on GPX1 (Hsa) | marker via orthology, IEA based on GPX3 (Hsa)
- gpx-4 (Glutathione peroxidase): marker via orthology, IEA based on GPX3 (Hsa)
- gpx-5 (Glutathione peroxidase): marker via orthology, IEA based on GPX3 (Hsa)
- gsy-1 (Glycogen): implicated via orthology, IEA based on GYS1 (Hsa)
- hif-1 (Hypoxia-inducible factor 1;PAS domain-containing protein): implicated, ISO PMID:38553458
- hsp-1 (Heat shock protein hsp-1): marker via orthology, IEA based on HSPA1A (Hsa)
- hsp-90 (Heat shock protein 90): implicated, ISO PMID:38553458
- lin-12 (lin-12/Notch intracellular domain): marker via orthology, IEA based on NOTCH1 (Hsa)
- mek-2 (Dual specificity mitogen-activated protein kinase kinase mek-2): implicated via orthology, IEA based on MAP2K1 (Hsa)
- mlt-7 (Peroxidase mlt-7 light chain): implicated via orthology, IEA based on MPO (Hsa)
- mthf-1 (putative methylenetetrahydrofolate reductase (NADPH)): implicated via orthology, IEA based on MTHFR (Hsa)
- ndub-5 (NADH dehydrogenase): marker via orthology, IEA based on Ndufb5 (Rno)
- pmk-1 (Mitogen-activated protein kinase pmk-1): implicated, ISO PMID:38553458
- pmk-2 (Mitogen-activated protein kinase pmk-2;mitogen-activated protein kinase): implicated, ISO PMID:38553458
- ref-2 (Zinc finger transcription factor ref-2): implicated via orthology, IEA based on ZIC3 (Hsa)
- sex-1 (Steroid hormone receptor family member cnr14): implicated via orthology, IEA based on PPARG (Hsa)
- skpo-1 (Peroxidase skpo-1): implicated via orthology, IEA based on MPO (Hsa)
- skpo-2 (peroxidase): implicated via orthology, IEA based on MPO (Hsa)
- srp-2 (Serpin domain-containing protein): implicated via orthology, IEA based on AGT (Hsa)
- srp-6 (Serpin domain-containing protein): implicated via orthology, IEA based on AGT (Hsa)
- srp-7 (Serpin domain-containing protein): implicated via orthology, IEA based on AGT (Hsa)
- srp-8 (Serpin domain-containing protein): implicated via orthology, IEA based on AGT (Hsa)
- T15B7.1 (Fibrinogen C-terminal domain-containing protein): implicated via orthology, IEA based on FGB (Hsa)
- T22B7.3 (Amidinotransferase): implicated via orthology, IEA based on DDAH1 (Hsa)
- ubr-1 (E3 ubiquitin-protein ligase ubr-1): implicated via orthology, IEA based on UBR1 (Hsa)
- xdh-1 (xanthine dehydrogenase): implicated via orthology, IEA based on XDH (Hsa)

Identifier: DOID:1287
Synonyms: cardiovascular disease; cardiovascular diseases; disease of subdivision of hemolymphoid system
Parent terms: is a disease of anatomical entity
Child terms with annotated genes: autoimmune disease of cardiovascular system (64); cardiovascular organ benign neoplasm (49); heart disease (1100); cardiovascular cancer (31); vascular disease (1241); Cardiovascular Abnormalities (312)
